# brain-derived neurotrophic factor binding

Organism: Gallus gallus
Source: Gene Ontology annotations
Aspect: molecular function
Evidence codes: IBA biological aspect of ancestor; IEA electronic annotation; ISS sequence or structural similarity

Binding to brain-derived neurotrophic factor.

Genes annotated directly (2):
- FSTL4 (follistatin like 4): enables, IEA
- NTRK2 (neurotrophic receptor tyrosine kinase 2): enables, IBA; IEA; ISS

Identifier: GO:0048403
Synonyms: BDNF binding
Parent terms: is a neurotrophin binding
